Organism: Sus scrofa
Source: Gene Ontology annotations
Aspect: biological process
Evidence codes: IBA biological aspect of ancestor; IEA electronic annotation

Genes annotated directly (1):
- SRC (SRC proto-oncogene, non-receptor tyrosine kinase): involved in, IBA

Genes annotated directly: involved in, IEA (7):
NCOA1, NEDD4, PGR, PHB1, UBE3A, UBR5, ZDHHC7

GO term: progesterone receptor signaling pathway
A nuclear receptor-mediated signaling pathway initiated by a progesterone binding to an intracellular receptor of the nuclear receptor protein family, and ending with regulation of a downstream cellular process, e.g. transcription.
Identifier: GO:0050847
Synonyms: intracellular progesterone receptor signaling pathway; nuclear receptor-mediated progesterone signaling pathway; progesterone receptor signalling pathway
Parent terms: is a nuclear receptor-mediated steroid hormone signaling pathway
